Gene set: PMC9308330-40246 2022 399 MOESM3 ESM.xlsx-GO 6h-UP GENES
Species: Homo sapiens
Database: Enrichr library Rummagene signatures
Study: PMC9308330
Set type: gene sets mined from supplementary tables of open-access papers
Resource: https://rummagene.com/

Labelled up (507):
AAK1, ABCA5, ABHD2, ABHD4, ABLIM2, ABRA, ACOT11, ACP2, ACSL1, ACSS3, ADAMTS9, ADGRL4, AFF4, AGO2, AGPAT2, AKIRIN1, AKIRIN2, ALG2, ALPK3, AMD1, AMER1, AMIGO1, ANGPT2, ANGPTL2, ANKRD1,
ANKRD37, ANKRD9, ANXA3, APLN, APOL1, APOL2, AQP3, ARF4, ARVCF, ASAH1, ASAP3, ASB2, ASB5, ATF1, ATF3, ATP1A1, ATP1B3, ATP2B1, BAG3, BCAR1, BCAS2, BCL10, BEST3, BIN3, BMAL1,
BMP2K, BMP6, C1QB, CASP7, CBFB, CCDC93, CCT6A, CD14, CD274, CD276, CD55, CDC37L1, CDK2AP2, CDK4, CDKN1A, CDS2, CEBPA, CEBPZ, CEP170B, CERK, CERS6, CHD7, CHMP1B, CHORDC1, CHST15,
CHSY3, CIAPIN1, CIC, CIITA, CKAP4, CKS2, CLIC4, CLN8, CLTC, CNN1, CNOT12, CNTFR, COA7, COL4A1, COQ10B, COX6A1, CRK, CRY1, CSRP1, CTR9, CYP2U1, CYP51A1, CYTH1, DDIT3, DDX17,
DDX21, DGKD, DHDDS, DIAPH1, DLGAP4, DNAJA1, DNAJC27, DOK7, DOP1B, DUSP14, EEF1AKMT4, EEIG1, EIF1B, EIF4A1, ELK1, EMP3, ENAH, EOLA1, EOLA2, EPHX1, ESRRG, ESYT1, ESYT2, ETS2, FABP4,
FABP5, FABP5P3, FADS3, FAM110B, FAM20C, FAM43A, FBXO10, FCGR2A, FCGR3A, FCGR3B, FEM1B, FHL2, FITM2, FLCN, FLNB, FN3K, FURIN, FZD5, FZD8, G0S2, GABARAPL1, GABARAPL3, GADD45A, GEM, GLA,
GM2A, GMNN, GNA13, GNPDA1, GOLPH3, GPR157, GSDME, H2AZ1, HDAC4, HECTD2, HEY2, HK2, HMGB2, HMGCR, HMOX1, HMOX2, HNRNPU, HSD3B7, HSP90AA1, HSP90AA4P, HSPA1A, HSPA1B, HSPA4L, HSPB7, HSPD1,
HSPE1, HSPH1, HYOU1, IDH3A, IFFO1, IFITM2, IFITM3, IL1R1, IL6R, ING1, INKA2, INPP1, INTS6, IRF2BPL, JMJD6, JOSD1, JUNB, KBTBD7, KCNQ4, KCTD1, KCTD5, KDR, KDSR, KHDC4, KITLG,
KLHL25, KLHL29, KLHL40, KPNA2, LAMB3, LAMTOR3, LARP4, LIMS1, LONRF3, LPIN1, LRFN4, LRRC52, LUC7L3, LUZP1, LYN, LYSET, LYSMD3, MACIR, MACROH2A2, MAD2L1BP, MAEA, MAFF, MAFK, MARCHF3, MARCHF5,
MARK4, MARS2, MAST4, MAT2A, MBP, MED17, MED19, MED9, METRNL, MGA, MICALL2, MIEF1, MIEF2, MIGA2, MKNK1, MKNK2, MLIP, MLPH, MMACHC, MMP15, MOCS1, MOGAT1, MPHOSPH10, MPV17L2, MRM1,
MRPS12, MRPS30, MSANTD4, MSN, MSX2, MT1X, MT2A, MTFP1, MTRFR, MYH9, MYO19, MYOG, NAA15, NAB2, NABP1, NANP, NAP1L5, NCEH1, NDUFAF4, NEU1, NFIL3, NFX1, NGFR, NHERF1, NHSL3,
NME1, NME1-NME2, NME2, NME2P1, NOP16, NOP2, NPR3, NPTX1, NR4A3, NRP1, NSMCE3, NUFIP2, ODC1, OSBPL8, OXNAD1, PAK1IP1, PALMD, PAQR4, PBDC1, PCNT, PCTP, PDCD11, PDE12, PDE4D, PDPK1,
PDPK2P, PERM1, PGAM1, PGAM4, PHC2, PHF7, PHLDA1, PIGW, PINX1, PKNOX2, PLA2G2A, PLEKHA1, PMAIP1, PMP22, POLR1A, POM121, POM121B, POM121C, POR, PPAN, PPAN-P2RY11, PPARGC1A, PPARGC1B, PPP2CA, PPTC7,
PRICKLE3, PRKAG2, PROK2, PTTG1IP, PVR, PXDC1, PYGL, QSOX1, RAB11FIP3, RAB1A, RAB3A, RAB3IP, RAI1, RAI2, RAMP3, RARA, RASSF5, RBBP5, RBM12B, RBM14, RBM14-RBM4, RBM15, RBM20, RBM7, RDH13,
RELL1, RGS2, RHOBTB2, RND3, RNF114, RNF139, RNF40, RNF44, RRAD, RRS1, RUNDC1, RUNX1, S100A11, S100A2, S100A8, S100A9, SCO2, SDC4, SDCBP, SDHAF1, SEC61A1, SEPHS2, SERPINB1, SERTAD1, SFXN1,
SGK1, SGMS2, SH2B3, SH3BGRL3, SH3BP5, SIK2, SIPA1L3, SLC11A2, SLC16A1, SLC16A9, SLC20A1, SLC22A23, SLC22A5, SLC25A19, SLC25A30, SLC25A34, SLC25A5, SLC31A1, SLC35B4, SLC35E4, SLC36A1, SLC38A1, SLC39A7, SLC3A2, SLC41A1,
SLC45A4, SLC61A1, SLC66A1, SLC66A2, SLC6A8, SLCO2A1, SMG1, SMIM29, SMPDL3A, SNAPC2, SNCB, SNN, SOAT1, SOCS7, SPIRE1, SPTSSA, SREBF1, SRGN, SRPRB, SRXN1, SS18L1, SSH1, ST3GAL5, ST8SIA4, SUN2,
SYNJ2, TAGLN, TANGO2, TASOR2, TEAD3, TEK, TFRC, TGFB3, THBD, THBS1, THEM6, TIMM22, TIMM8A, TIMP1, TINAGL1, TM2D2, TM4SF1, TMCC3, TMEM138, TMEM140, TMEM171, TMEM233, TMEM43, TNFRSF12A, TNFRSF1A,
TNFRSF1B, TP53INP2, TP63, TPM4, TPPP, TRIM25, TRIM27, TRNT1, TRPM7, TRUB1, TSC22D2, TSPAN13, TUBA1B, TUBA8, TUBB2A, TUBB4B, TXLNA, TXNDC11, TXNL4B, UAP1L1, UBE2O, UBIAD1, UBR7, UCK2, UGDH,
UQCC4, URGCP, USP2, USP36, VAMP1, VEGFA, VGLL2, VPS18, WARS1, WDR37, WNT11, WNT9A, XIRP1, XPO1, ZBTB43, ZBTB49, ZBTB9, ZC3H12A, ZFAND5, ZFP3, ZHX2, ZMIZ1, ZNF189, ZNF250, ZNF431,
ZNF48, ZNF629, ZNF697, ZNF780A, ZNF780B, ZNF791, ZSCAN20
